negative regulation of gliogenesis
Sus scrofa, Gene Ontology annotations

Any process that stops, prevents, or reduces the frequency, rate or extent of gliogenesis, the formation of mature glia.

Identifier: GO:0014014
Synonyms: down regulation of gliogenesis; down-regulation of gliogenesis; downregulation of gliogenesis
Parent terms: is a regulation of gliogenesis; is a negative regulation of neurogenesis
Regulates: negatively regulates gliogenesis
Child terms with annotated genes: negative regulation of glial cell differentiation (7); negative regulation of glial cell proliferation (3); negative regulation of oligodendrocyte progenitor proliferation (3)
Aspect: biological process
Evidence codes: IEA electronic annotation

Genes annotated directly (1):
- ATOH1 (atonal bHLH transcription factor 1): involved in, IEA

Further genes annotated to more specific terms (11):
HES1 TMEM98 GDPD2 NOTCH1 TREM2 CNTFR CNTF HES5 F2 SOX11 NR1D1
